# KRT10

Organism: Homo sapiens
Source: miEAA, miRTarBase mature

microRNAs (15):
hsa-miR-106a-5p, hsa-miR-106b-5p, hsa-miR-122-5p, hsa-miR-17-5p, hsa-miR-20a-5p, hsa-miR-20b-5p, hsa-miR-3609, hsa-miR-4490, hsa-miR-4774-5p, hsa-miR-4796-3p, hsa-miR-497-3p, hsa-miR-519d-3p, hsa-miR-526b-3p, hsa-miR-548ah-5p, hsa-miR-93-5p
